microRNA set: ZNF236
Species: Homo sapiens
Database: miEAA, miRTarBase mature

microRNAs (27):
- hsa-let-7e-5p
- hsa-miR-128-3p
- hsa-miR-132-3p
- hsa-miR-142-3p
- hsa-miR-155-5p
- hsa-miR-1976
- hsa-miR-2115-5p
- hsa-miR-221-3p
- hsa-miR-222-3p
- hsa-miR-3148
- hsa-miR-370-3p
- hsa-miR-4668-5p
- hsa-miR-4732-5p
- hsa-miR-4797-3p
- hsa-miR-516a-3p
- hsa-miR-516b-3p
- hsa-miR-548n
- hsa-miR-660-3p
- hsa-miR-670-3p
- hsa-miR-6778-3p
- hsa-miR-6783-5p
- hsa-miR-6791-3p
- hsa-miR-6829-3p
- hsa-miR-6836-3p
- hsa-miR-6872-3p
- hsa-miR-6893-3p
- hsa-miR-7162-5p
